cellular sodium ion homeostasis (GO:0006883)
Drosophila melanogaster, FlyEnrichr library GO Biological Process GeneRIF Predicted zscore

Set type: genes predicted for the term from their co-expression with genes already linked to it

Genes (111):
ACC Acsl AMPKalpha Apoltp bab2 betaTub97EF bgm boss bs Ca-alpha1D cac CanA1 CG6178 cry CrzR D2hgdh speck daw DCTN1-p150 Desat1 didum Dif DNaseII dnr1 DopEcR
dsb eas EndoA Esyt2 fbl Fife Fmo-2 fon Gba1b GEFmeso Gk1 GluClalpha Gpdh1 Gpo1 HDAC6 hiw hppy Idh Indy Iris Irk2 Khc-73 Lapsyn Lectin-galC1 Letm1
LIMK1 Lip4 Lpin LpR1 LpR2 Lsd-1 Marf Mdr50 Men mesh Mfe2 Mhcl Mob2 modSP mon2 mxt Myo61F na NaCP60E nec Nha2 Nmdar1 nompC oc Pdxk
PGRP-LC pHCl-2 Pi4KIIIalpha Piezo Pkg21D pug qvr ras RhoGAP100F Rim2 rtp RyR SecCl shot siz sky slo smp-30 SPE Spn42Da svp syd Thor tim tn
Tps1 Treh tsl tutl TyrRII unc79 unc80 v Vav wdp whd
